Gene list: Situs inversus totalis ORPHA:101063
Species: Homo sapiens
Database: Enrichr library Orphanet Augmented 2021
Set type: genes associated with a disease
Resource: http://www.orphadata.org/

Genes (109):
- FAM227A (family with sequence similarity 227 member A)
- EFCAB6 (EF-hand calcium binding domain 6)
- IQUB (IQ motif and ubiquitin domain containing)
- DNALI1 (dynein axonemal light intermediate chain 1)
- RSPH4A (radial spoke head component 4A)
- CFAP263 (cilia and flagella associated protein 263)
- RSPH10B2 (radial spoke head 10 homolog B2)
- DRC9 (dynein regulatory complex subunit 9)
- DNAH10 (dynein axonemal heavy chain 10)
- VWA3B (von Willebrand factor A domain containing 3B)
- CFAP43 (cilia and flagella associated protein 43)
- WDR38 (WD repeat domain 38)
- SPAG17 (sperm associated antigen 17)
- CC2D2A (coiled-coil and C2 domain containing 2A)
- ANKS3 (ankyrin repeat and sterile alpha motif domain containing 3)
- CFAP61 (cilia and flagella associated protein 61)
- TTLL9 (tubulin tyrosine ligase like 9)
- NEK5 (NIMA related kinase 5)
- TEKT1 (tektin 1)
- RGS22 (regulator of G protein signaling 22)
- DNAI4 (dynein axonemal intermediate chain 4)
- WDR93 (WD repeat domain 93)
- IFT38 (intraflagellar transport 38)
- DCDC1 (doublecortin domain containing 1)
- ZBBX (zinc finger B-box domain containing)
- SPEF1 (sperm flagellar and cilia associated 1)
- RIMS1 (regulating synaptic membrane exocytosis 1)
- RPGRIP1L (RPGRIP1 like)
- INTU (inturned planar cell polarity protein)
- NODAL (nodal growth differentiation factor)
- LRRC71 (leucine rich repeat containing 71)
- SAXO2 (stabilizer of axonemal microtubules 2)
- DNAH12 (dynein axonemal heavy chain 12)
- PKD1L1 (polycystin 1 like 1, transient receptor potential channel interacting)
- CFAP70 (cilia and flagella associated protein 70)
- DNAI1 (dynein axonemal intermediate chain 1)
- STK33 (serine/threonine kinase 33)
- NME5 (NME/NM23 family member 5)
- ANKRD45 (ankyrin repeat domain 45)
- DNAI7 (dynein axonemal intermediate chain 7)
- CIMIP6 (ciliary microtubule inner protein 6)
- TEKT2 (tektin 2)
- CEP126 (centrosomal protein 126)
- HYDIN (HYDIN axonemal central pair apparatus protein)
- CCDC180 (coiled-coil domain containing 180)
- DNAH7 (dynein axonemal heavy chain 7)
- MORN1 (MORN repeat containing 1)
- CFAP206 (cilia and flagella associated protein 206)
- FBXL2 (F-box and leucine rich repeat protein 2)
- CFAP77 (cilia and flagella associated protein 77)
- DNAH5 (dynein axonemal heavy chain 5)
- WDR19 (WD repeat domain 19)
- ENO4 (enolase 4)
- TMEM232 (transmembrane protein 232)
- PPP1R42 (protein phosphatase 1 regulatory subunit 42)
- SPATA17 (spermatogenesis associated 17)
- LRRIQ1 (leucine rich repeats and IQ motif containing 1)
- NEK10 (NIMA related kinase 10)
- AKAP14 (A-kinase anchoring protein 14)
- DNAH9 (dynein axonemal heavy chain 9)
- CFAP90 (cilia and flagella associated protein 90)
- TEX26 (testis expressed 26)
- CFAP47 (cilia and flagella associated protein 47)
- LRP2BP (LRP2 binding protein)
- IFT172 (intraflagellar transport 172)
- MORN5 (MORN repeat containing 5)
- MOK (MOK protein kinase)
- MMP21 (matrix metallopeptidase 21)
- PACRG (parkin coregulated)
- EFHC1 (EF-hand domain containing 1)
- TMEM231 (transmembrane protein 231)
- CFAP91 (cilia and flagella associated protein 91)
- CDHR3 (cadherin related family member 3)
- CITED2 (Cbp/p300 interacting transactivator with ED-rich tail 2)
- NME7 (NME/NM23 family member 7)
- DZIP3 (DAZ interacting zinc finger protein 3)
- CFAP53 (cilia and flagella associated protein 53)
- IFT81 (intraflagellar transport 81)
- CCDC81 (coiled-coil domain containing 81)
- CFAP65 (cilia and flagella associated protein 65)
- DYNC2H1 (dynein cytoplasmic 2 heavy chain 1)
- LRRC49 (leucine rich repeat containing 49)
- NWD1 (NACHT and WD repeat domain containing 1)
- TCTN1 (tectonic family member 1)
- KATNAL2 (katanin catalytic subunit A1 like 2)
- TTC29 (tetratricopeptide repeat domain 29)
- PPIL6 (peptidylprolyl isomerase like 6)
- CCDC40 (coiled-coil domain 40 molecular ruler complex subunit)
- CFAP52 (cilia and flagella associated protein 52)
- MDH1B (malate dehydrogenase 1B)
- CFAP276 (cilia and flagella associated protein 276)
- CFAP221 (cilia and flagella associated protein 221)
- DNAL1 (dynein axonemal light chain 1)
- CFAP100 (cilia and flagella associated protein 100)
- DRC3 (dynein regulatory complex subunit 3)
- SNTN (sentan, cilia apical structure protein)
- DNAH6 (dynein axonemal heavy chain 6)
- DNAH2 (dynein axonemal heavy chain 2)
- C6orf118 (chromosome 6 open reading frame 118)
- APOBEC4 (apolipoprotein B mRNA editing enzyme catalytic polypeptide like 4)
- RSPH10B (radial spoke head 10 homolog B)
- DNAAF1 (dynein axonemal assembly factor 1)
- TCTN2 (tectonic family member 2)
- SPEF2 (sperm flagellar and cilia associated 2)
- SRGAP3 (SLIT-ROBO Rho GTPase activating protein 3)
- MAP3K19 (mitogen-activated protein kinase kinase kinase 19)
- NPHP1 (nephrocystin 1)
- TMEM67 (transmembrane protein 67)
- VWA3A (von Willebrand factor A domain containing 3A)
